Organism: Homo sapiens
Source: CellMarker 2.0
Tissue: Breast
Condition: Breast Cancer

Marker genes (8):
- CD8A (CD8 subunit alpha): reported as CD8; experiment (PMID 31653641, 33181091)
- CXCL10 (C-X-C motif chemokine ligand 10): review (PMID 31921107)
- CXCL9 (C-X-C motif chemokine ligand 9): review (PMID 31921107)
- GZMB (granzyme B): review (PMID 31921107)
- HLA-DRA (major histocompatibility complex, class II, DR alpha): review (PMID 31921107)
- HLA-E (major histocompatibility complex, class I, E): review (PMID 31921107)
- IDO1 (indoleamine 2,3-dioxygenase 1): review (PMID 31921107)
- STAT1 (signal transducer and activator of transcription 1): review (PMID 31921107)

Cell type: CD8+ T cell, Breast, Breast Cancer
Cell Ontology: CL:0000625
Papers: Evaluation of the Predictive Role of Tumor Immune Infiltrate in Patients with HER2-Positive Breast Cancer Treated with Neoadjuvant Anti-HER2 Therapy without Chemotherapy. Clinical cancer research : an official journal of the American Association for 2019 (PMID 31653641) | A Transcriptomic Immunologic Signature Predicts Favorable Outcome in Neoadjuvant Chemotherapy Treated Triple Negative Breast Tumors. Frontiers in immunology 2020 (PMID 31921107) | Metabolic-Pathway-Based Subtyping of Triple-Negative Breast Cancer Reveals Potential Therapeutic Targets. Cell metabolism 2020 (PMID 33181091)
